# PPARGC1B

Organism: Homo sapiens
Source: Harmonizome dataset Pathway Commons Protein-Protein Interactions
Set type: interacting protein
Association: protein-protein associations from low-throughput or high-throughput protein-protein interaction data
Measurement: association by data aggregation

peroxisome proliferator-activated receptor gamma, coactivator 1 beta. The protein encoded by this gene stimulates the activity of several transcription factors and nuclear receptors, including estrogen receptor alpha, nuclear respiratory factor 1, and glucocorticoid receptor. The encoded protein may be involved in fat oxidation, non-oxidative glucose metabolism, and the regulation of energy expenditure. This protein is downregulated in prediabetic and type 2 diabetes mellitus patients. Certain allelic variations in this gene increase the risk of the development of obesity. Three transcript variants encoding different isoforms have been found for this gene. [provided by RefSeq, Mar 2010] (NCBI Entrez Gene Database, 133522)

Genes (16):
HNF4A, ZNF513, ESRRG, ESR1, NR1H2, ZNF212, AKT1, PPARA, FOXA2, PIAS1, THRB, ZBTB9, SRC, HCFC1, ZNF200, ZFP64

Link: http://www.ncbi.nlm.nih.gov/gene/133522
